Human rhinovirus A34 2C
Homo sapiens, Enrichr library Virus-Host PPI P-HIPSTer 2020

Set type: human proteins that interact, or are predicted to interact, with a virus or viral protein
Resource: http://phipster.org/

Genes (26):
- AHCY (adenosylhomocysteinase)
- ARHGEF4 (Rho guanine nucleotide exchange factor 4)
- ARRB2 (arrestin beta 2)
- ATAD1 (ATPase family AAA domain containing 1)
- ATM (ATM serine/threonine kinase)
- BCS1L (BCS1 ubiquinol-cytochrome c reductase complex chaperone)
- BRCA1 (BRCA1 DNA repair associated)
- FIGNL1 (fidgetin like 1)
- FN1 (fibronectin 1)
- GRB2 (growth factor receptor bound protein 2)
- KATNAL1 (katanin catalytic subunit A1 like 1)
- PAICS (phosphoribosylaminoimidazole carboxylase and phosphoribosylaminoimidazolesuccinocarboxamide synthase)
- PSMC1 (proteasome 26S subunit, ATPase 1)
- PSMC2 (proteasome 26S subunit, ATPase 2)
- PSMC3 (proteasome 26S subunit, ATPase 3)
- PSMC4 (proteasome 26S subunit, ATPase 4)
- PSMD4 (proteasome 26S subunit ubiquitin receptor, non-ATPase 4)
- SRC (SRC proto-oncogene, non-receptor tyrosine kinase)
- STAT1 (signal transducer and activator of transcription 1)
- STAT3 (signal transducer and activator of transcription 3)
- TAP2 (transporter 2, ATP binding cassette subfamily B member)
- TERF1 (telomeric repeat binding factor 1)
- TERF2 (telomeric repeat binding factor 2)
- TK1 (thymidine kinase 1)
- UBC (ubiquitin C)
- VCP (valosin containing protein)
